Organism: Schizosaccharomyces pombe
Source: PomBase single-locus phenotype annotations

Genes whose perturbation gives this phenotype (369):
- acp2 (F-actin-capping protein beta subunit acp2): acp2delta (deletion, cell growth assay) PMID:37787768
- ada1: ada1delta (deletion, cell growth assay) PMID:37787768
- ago1: ago1delta (deletion, cell growth assay) PMID:37787768
- ain1: ain1delta (deletion, cell growth assay) PMID:37787768
- alg8: alg8delta (deletion, cell growth assay) PMID:37787768
- alp14: alp14delta (deletion, cell growth assay) PMID:37787768
- alp31: alp31delta (deletion, cell growth assay) PMID:37787768
- aly3: aly3delta (deletion, cell growth assay) PMID:37787768
- ank1: ank1delta (deletion, cell growth assay) PMID:37787768
- apl1: apl1delta (deletion, cell growth assay) PMID:37787768
- apl2: apl2delta (deletion, cell growth assay) PMID:37787768
- apl3: apl3delta (deletion, cell growth assay) PMID:37787768
- apm4: apm4delta (deletion, cell growth assay) PMID:37787768
- aps2: aps2delta (deletion, cell growth assay) PMID:37787768
- aps3 (AP-3 adaptor complex subunit Aps3): aps3delta (deletion, cell growth assay) PMID:37787768
- arb2: arb2delta (deletion, cell growth assay) PMID:37787768
- arp42: arp42delta (deletion, cell growth assay) PMID:37787768
- arp6: arp6delta (deletion, cell growth assay) PMID:37787768
- art1: art1delta (deletion, cell growth assay) PMID:37787768
- arv1: arv1delta (deletion, cell growth assay) PMID:37787768
- ash2: ash2delta (deletion, cell growth assay) PMID:37787768
- ask1: ask1delta (deletion, cell growth assay) PMID:37787768
- atd1: atd1delta (deletion, cell growth assay) PMID:37787768
- atf1: atf1delta (deletion, cell growth assay) PMID:37787768
- atg24: atg24delta (deletion, cell growth assay) PMID:37787768
- atg44: atg44delta (deletion, cell growth assay) PMID:37787768
- atg6: atg6delta (deletion, cell growth assay) PMID:37787768
- atp23: atp23delta (deletion, cell growth assay) PMID:37787768
- bch1: bch1delta (deletion, cell growth assay) PMID:37787768
- bdf2: bdf2delta (deletion, cell growth assay) PMID:37787768
- bit61: bit61delta (deletion, cell growth assay) PMID:37787768
- brl2: brl2delta (deletion, cell growth assay) PMID:37787768
- bro1: bro1delta (deletion, cell growth assay) PMID:37787768
- bud6: bud6delta (deletion, cell growth assay) PMID:37787768
- caf1 (CCR4-NOT core DEDD family RNase subunit Caf1): caf1delta (deletion, cell growth assay) PMID:37787768
- cch1: cch1delta (deletion, cell growth assay) PMID:37787768
- ccq1: ccq1delta (deletion, cell growth assay) PMID:37787768
- cfh1: cfh1delta (deletion, cell growth assay) PMID:37787768
- cfr1 (CHS5-like protein Cfr1): cfr1delta (deletion, cell growth assay) PMID:37787768
- cgs2: cgs2delta (deletion, cell growth assay) PMID:37787768
- chp1: chp1delta (deletion, cell growth assay) PMID:37787768
- chr4: chr4delta (deletion, cell growth assay) PMID:37787768
- cid12: cid12delta (deletion, cell growth assay) PMID:37787768
- ckb2 (CK2 family regulatory subunit protein): ckb2delta (deletion, cell growth assay) PMID:37787768
- ckk2: ckk2delta (deletion, cell growth assay) PMID:37787768
- clp1: clp1delta (deletion, cell growth assay) PMID:37787768
- cnp3: cnp3delta (deletion, cell growth assay) PMID:37787768
- coq10: coq10delta (deletion, cell growth assay) PMID:37787768
- cox19 (Cu chaperone): cox19delta (deletion, cell growth assay) PMID:37787768
- cpc2: cpc2delta (deletion, cell growth assay) PMID:37787768
- csc4 (protein Csc4): csc4delta (deletion, cell growth assay) PMID:37787768
- csn4: csn4delta (deletion, cell growth assay) PMID:37787768
- css1: css1delta (deletion, cell growth assay) PMID:37787768
- csx1: csx1delta (deletion, cell growth assay) PMID:37787768
- cti1: cti1delta (deletion, cell growth assay) PMID:37787768
- cti6: cti6delta (deletion, cell growth assay) PMID:37787768
- ctr1: ctr1delta (deletion, cell growth assay) PMID:37787768
- ctu1: ctu1delta (deletion, cell growth assay) PMID:37787768
- ctu2 (cytosolic thiouridylase subunit Ctu2): ctu2delta (deletion, cell growth assay) PMID:37787768
- cwf14: cwf14delta (deletion, cell growth assay) PMID:37787768
- cyk3: cyk3delta (deletion, cell growth assay) PMID:37787768
- cys11: cys11delta (deletion, cell growth assay) PMID:37787768
- cys2: cys2delta (deletion, cell growth assay) PMID:37787768
- cyt1: cyt1delta (deletion, cell growth assay) PMID:37787768
- dad2: dad2delta (deletion, cell growth assay) PMID:37787768
- dad3 (DASH complex subunit Dad3): dad3delta (deletion, cell growth assay) PMID:37787768
- dap1: dap1delta (deletion, cell growth assay) PMID:37787768
- deg1 (tRNA-pseudouridine synthase): deg1delta (deletion, cell growth assay) PMID:37787768
- dfg502: dfg502delta (deletion, cell growth assay) PMID:37787768
- did2: did2delta (deletion, cell growth assay) PMID:37787768
- dip1: dip1delta (deletion, cell growth assay) PMID:37787768
- dis2: dis2delta (deletion, cell growth assay) PMID:37787768
- dnf2: dnf2delta (deletion, cell growth assay) PMID:37787768
- dot2: dot2delta (deletion, cell growth assay) PMID:37787768
- dpc13: dpc13delta (deletion, cell growth assay) PMID:37787768
- duo1: duo1delta (deletion, cell growth assay) PMID:37787768
- ecm33: ecm33delta (deletion, cell growth assay) PMID:37787768
- emc10: emc10delta (deletion, cell growth assay) PMID:37787768
- emc6: emc6delta (deletion, cell growth assay) PMID:37787768
- emc7: emc7delta (deletion, cell growth assay) PMID:37787768
- eng1: eng1delta (deletion, cell growth assay) PMID:37787768
- ent3: ent3delta (deletion, cell growth assay) PMID:37787768
- erf2: erf2delta (deletion, cell growth assay) PMID:37787768
- erg28: erg28delta (deletion, cell growth assay) PMID:37787768
- erg32: erg32delta (deletion, cell growth assay) PMID:37787768
- erg5: erg5delta (deletion, cell growth assay) PMID:37787768
- erp2: erp2delta (deletion, cell growth assay) PMID:37787768
- erp5: erp5delta (deletion, cell growth assay) PMID:37787768
- erv29: erv29delta (deletion, cell growth assay) PMID:37787768
- exo70: exo70delta (deletion, cell growth assay) PMID:37787768
- fab1: fab1delta (deletion, cell growth assay) PMID:37787768
- fic1: fic1delta (deletion, cell growth assay) PMID:37787768
- for3: for3delta (deletion, cell growth assay) PMID:37787768
- gcs2: gcs2delta (deletion, cell growth assay) PMID:37787768
- ght5: ght5delta (deletion, cell growth assay) PMID:37787768
- gmh4: gmh4delta (deletion, cell growth assay) PMID:37787768
- gon7: gon7delta (deletion, cell growth assay) PMID:37787768
- gos1: gos1delta (deletion, cell growth assay) PMID:37787768
- gpp74: gpp74delta (deletion, cell growth assay) PMID:37787768
- gpt1: gpt1delta (deletion, cell growth assay) PMID:37787768
- gto1: gto1delta (deletion, cell growth assay) PMID:37787768
- gyp1: gyp1delta (deletion, cell growth assay) PMID:37787768
- gyp10 (GTPase-activating protein Gyp10): gyp10delta (deletion, cell growth assay) PMID:37787768
- hal3: hal3delta (deletion, cell growth assay) PMID:37787768
- ham1: ham1delta (deletion, cell growth assay) PMID:37787768
- hap2: hap2delta (deletion, cell growth assay) PMID:37787768
- hip4: hip4delta (deletion, cell growth assay) PMID:37787768
- hit1 (HIT zinc finger domain-containing protein): hit1delta (deletion, cell growth assay) PMID:37787768
- hob3: hob3delta (deletion, cell growth assay) PMID:37787768
- hos2: hos2delta (deletion, cell growth assay) PMID:37787768
- hrp3: hrp3delta (deletion, cell growth assay) PMID:37787768
- hrr1: hrr1delta (deletion, cell growth assay) PMID:37787768
- hse1: hse1delta (deletion, cell growth assay) PMID:37787768
- idh1: idh1delta (deletion, cell growth assay) PMID:37787768
- iec1: iec1delta (deletion, cell growth assay) PMID:37787768
- iec3: iec3delta (deletion, cell growth assay) PMID:37787768
- iec5: iec5delta (deletion, cell growth assay) PMID:37787768
- ies6: ies6delta (deletion, cell growth assay) PMID:37787768
- imp2: imp2delta (deletion, cell growth assay) PMID:37787768
- inp53: inp53delta (deletion, cell growth assay) PMID:37787768
- int6: int6delta (deletion, cell growth assay) PMID:37787768
- irc6: irc6delta (deletion, cell growth assay) PMID:37787768
- ivn1 (aminophospholipid translocase regulatory protein Ivn1): ivn1delta (deletion, cell growth assay) PMID:37787768
- jac1: jac1delta (deletion, cell growth assay) PMID:37787768
- kex1: kex1delta (deletion, cell growth assay) PMID:37787768
- kgd1 (alpha-ketoglutarate dehydrogenase): kgd1delta (deletion, cell growth assay) PMID:37787768
- kgd2: kgd2delta (deletion, cell growth assay) PMID:37787768
- knh2: knh2delta (deletion, cell growth assay) PMID:37787768
- knk1: knk1delta (deletion, cell growth assay) PMID:37787768
- ksp1: ksp1delta (deletion, cell growth assay) PMID:37787768
- lcb4: lcb4delta (deletion, cell growth assay) PMID:37787768
- leo1: leo1delta (deletion, cell growth assay) PMID:37787768
- lsb4: lsb4delta (deletion, cell growth assay) PMID:37787768
- lsc1: lsc1delta (deletion, cell growth assay) PMID:37787768
- lsg1 (Lsk1 complex gamma subunit lsg1): lsg1delta (deletion, cell growth assay) PMID:37787768
- lsk1 (P-TEFb-associated cyclin-dependent protein kinase Lsk1): lsk1delta (deletion, cell growth assay) PMID:37787768
- ltc1: ltc1delta (deletion, cell growth assay) PMID:37787768
- lys12: lys12delta (deletion, cell growth assay) PMID:37787768
- lys3: lys3delta (deletion, cell growth assay) PMID:37787768
- mbx1 (DNA-binding transcription factor, MADS-box Mbx1): mbx1delta (deletion, cell growth assay) PMID:37787768
- mcs4: mcs4delta (deletion, cell growth assay) PMID:37787768
- med6: med6delta (deletion, cell growth assay) PMID:37787768
- met10: met10delta (deletion, cell growth assay) PMID:37787768
- met8: met8delta (deletion, cell growth assay) PMID:37787768
- meu29: meu29delta (deletion, cell growth assay) PMID:37787768
- meu43: meu43delta (deletion, cell growth assay) PMID:37787768
- mmb1: mmb1delta (deletion, cell growth assay) PMID:37787768
- mms1: mms1delta (deletion, cell growth assay) PMID:37787768
- moc3: moc3delta (deletion, cell growth assay) PMID:37787768
- mph1: mph1delta (deletion, cell growth assay) PMID:37787768
- mrf1: mrf1delta (deletion, cell growth assay) PMID:37787768
- mrpl50: mrpl50delta (deletion, cell growth assay) PMID:37787768
- msh1: msh1delta (deletion, cell growth assay) PMID:37787768
- mso1: mso1delta (deletion, cell growth assay) PMID:37787768
- mtg1: mtg1delta (deletion, cell growth assay) PMID:37787768
- mub1: mub1delta (deletion, cell growth assay) PMID:37787768
- mug113 (protein mug113): mug113delta (deletion, cell growth assay) PMID:37787768
- mug65: spo73delta (deletion, cell growth assay) PMID:37787768
- myo1: myo1delta (deletion, cell growth assay) PMID:37787768
- myo52: myo52delta (deletion, cell growth assay) PMID:37787768
- myp2 (Myo3-like myosin II heavy chain myp2): myp2delta (deletion, cell growth assay) PMID:37787768
- nap1 (histone H2A-H2B chaperone Nap1): nap1delta (deletion, cell growth assay) PMID:37787768
- nbs1: nbs1delta (deletion, cell growth assay) PMID:37787768
- nem1: nem1delta (deletion, cell growth assay) PMID:37787768
- nem2: nem2delta (deletion, cell growth assay) PMID:37787768
- nhe1: nhe1delta (deletion, cell growth assay) PMID:37787768
- nht1: nht1delta (deletion, cell growth assay) PMID:37787768
- npp106: npp106delta (deletion, cell growth assay) PMID:37787768
- npr2: npr2delta (deletion, cell growth assay) PMID:37787768
- nse5: nse5delta (deletion, cell growth assay) PMID:37787768
- nxt3: nxt3delta (deletion, cell growth assay) PMID:37787768
- oca8: oca8delta (deletion, cell growth assay) PMID:37787768
- ogm4: ogm4delta (deletion, cell growth assay) PMID:37787768
- omh5: omh5delta (deletion, cell growth assay) PMID:37787768
- omh6 (alpha-1,2-mannosyltransferase Omh6): omh6delta (deletion, cell growth assay) PMID:37787768
- osh41: osh41delta (deletion, cell growth assay) PMID:37787768
- osh42: osh42delta (deletion, cell growth assay) PMID:37787768
- pab2: pab2delta (deletion, cell growth assay) PMID:37787768
- pabp: pabpdelta (deletion, cell growth assay) PMID:37787768
- paf1: paf1delta (deletion, cell growth assay) PMID:37787768
- pan1: pan1delta (deletion, cell growth assay) PMID:37787768
- pan2 (poly(A)-specific ribonuclease complex subunit Pan2): pan2delta (deletion, cell growth assay) PMID:37787768
- pan3: pan3delta (deletion, cell growth assay) PMID:37787768
- pan5: pan5delta (deletion, cell growth assay) PMID:37787768
- par2: par2delta (deletion, cell growth assay) PMID:37787768
- pas1: pas1delta (deletion, cell growth assay) PMID:37787768
- pdi5: pdi5delta (deletion, cell growth assay) PMID:37787768
- pdk1: pdk1delta (deletion, cell growth assay) PMID:37787768
- pdr16: pdr16delta (deletion, cell growth assay) PMID:37787768
- pep3: pep3delta (deletion, cell growth assay) PMID:37787768
- php2: php2delta (deletion, cell growth assay) PMID:37787768
- pht1: pht1delta (deletion, cell growth assay) PMID:37787768
- pit1: pit1delta (deletion, cell growth assay) PMID:37787768
- pka1: pka1delta (deletion, cell growth assay) PMID:37787768
- pku80: pku80delta (deletion, cell growth assay) PMID:37787768
- pmc1: pmc1delta (deletion, cell growth assay) PMID:37787768
- pmd1: pmd1delta (deletion, cell growth assay) PMID:37787768
- pmp1: pmp1delta (deletion, cell growth assay) PMID:37787768
- pmp3: pmp3delta (deletion, cell growth assay) PMID:37787768
- png2: png2delta (deletion, cell growth assay) PMID:37787768
- pom1: pom1delta (deletion, cell growth assay) PMID:37787768
- pos5: pos5delta (deletion, cell growth assay) PMID:37787768
- ppk26: pan302delta (deletion, cell growth assay) PMID:37787768
- ppk38: ppk38delta (deletion, cell growth assay) PMID:37787768
- ppr1: ppr1delta (deletion, cell growth assay) PMID:37787768
- pqr1: pqr1delta (deletion, cell growth assay) PMID:37787768
- pre6: pre6delta (deletion, cell growth assay) PMID:37787768
- pre9: pre9delta (deletion, cell growth assay) PMID:37787768
- prz1: prz1delta (deletion, cell growth assay) PMID:37787768
- psg2: psg2delta (deletion, cell growth assay) PMID:37787768
- ptc1: ptc1delta (deletion, cell growth assay) PMID:37787768
- pub1: pub1delta (deletion, cell growth assay) PMID:37787768
- pus1: pus1delta (deletion, cell growth assay) PMID:37787768
- pvg5: pvg5delta (deletion, cell growth assay) PMID:37787768
- pxl1: pxl1delta (deletion, cell growth assay) PMID:37787768
- rad24: rad24delta (deletion, cell growth assay) PMID:37787768
- rad50: rad50delta (deletion, cell growth assay) PMID:37787768
- raf1 (CLRC ubiquitin ligase complex WD repeat subunit Raf1/Dos1): raf1delta (deletion, cell growth assay) PMID:37787768
- rav1: rav1delta (deletion, cell growth assay) PMID:37787768
- rav2: rav2delta (deletion, cell growth assay) PMID:37787768
- rbm10: rbm10delta (deletion, cell growth assay) PMID:37787768
- rcd1: rcd1delta (deletion, cell growth assay) PMID:37787768
- red1: red1delta (deletion, cell growth assay) PMID:37787768
- reg1: reg1delta (deletion, cell growth assay) PMID:37787768
- res2 (MBF transcription factor complex subunit Res2): res2delta (deletion, cell growth assay) PMID:37787768
- rex1: rex1delta (deletion, cell growth assay) PMID:37787768
- rga1: rga1delta (deletion, cell growth assay) PMID:37787768
- rga2: rga2delta (deletion, cell growth assay) PMID:37787768
- rga7: rga7delta (deletion, cell growth assay) PMID:37787768
- rga8: rga8delta (deletion, cell growth assay) PMID:37787768
- rgp1: rgp1delta (deletion, cell growth assay) PMID:37787768
- rho4: rho4delta (deletion, cell growth assay) PMID:37787768
- ric1: ric1delta (deletion, cell growth assay) PMID:37787768
- rlc1: rlc1delta (deletion, cell growth assay) PMID:37787768
- rnc1: rnc1delta (deletion, cell growth assay) PMID:37787768
- rog1: rog1delta (deletion, cell growth assay) PMID:37787768
- rpb9: rpb9delta (deletion, cell growth assay) PMID:37787768
- rpl1101: rpl1101delta (deletion, cell growth assay) PMID:37787768
- rpl1102: rpl1102delta (deletion, cell growth assay) PMID:37787768
- rpl1202: rpl1202delta (deletion, cell growth assay) PMID:37787768
- rpl1602: rpl1602delta (deletion, cell growth assay) PMID:37787768
- rpl2001: rpl2001delta (deletion, cell growth assay) PMID:37787768
- rpl39 (60S ribosomal protein eL39 RPL39): rpl39delta (deletion, cell growth assay) PMID:37787768
- rpl4301: rpl4301delta (deletion, cell growth assay) PMID:37787768
- rps1101: rps1101delta (deletion, cell growth assay) PMID:37787768
- rps1502: rps1502delta (deletion, cell growth assay) PMID:37787768
- rtf2: rtf2delta (deletion, cell growth assay) PMID:37787768
- rud3: rud3delta (deletion, cell growth assay) PMID:37787768
- rxt2: rxt2delta (deletion, cell growth assay) PMID:37787768
- ryh1: ryh1delta (deletion, cell growth assay) PMID:37787768
- saf1 (splicing-associated factor Saf1): saf1delta (deletion, cell growth assay) PMID:37787768
- sal3: sal3delta (deletion, cell growth assay) PMID:37787768
- scs2: scs2delta (deletion, cell growth assay) PMID:37787768
- scs7: scs7delta (deletion, cell growth assay) PMID:37787768
- sdc1: sdc1delta (deletion, cell growth assay) PMID:37787768
- sde2: sde2delta (deletion, cell growth assay) PMID:37787768
- sdh6: sdh6delta (deletion, cell growth assay) PMID:37787768
- sec72 (Sec7 domain-containing protein sec72): sec72delta (deletion, cell growth assay) PMID:37787768
- sei1: sei1delta (deletion, cell growth assay) PMID:37787768
- sep1: sep1delta (deletion, cell growth assay) PMID:37787768
- set1: set1delta (deletion, cell growth assay) PMID:37787768
- sft1: sft1delta (deletion, cell growth assay) PMID:37787768
- shd1: shd1delta (deletion, cell growth assay) PMID:37787768
- sif2: sif2delta (deletion, cell growth assay) PMID:37787768
- sin1: sin1delta (deletion, cell growth assay) PMID:37787768
- sip1: sip1delta (deletion, cell growth assay) PMID:37787768
- skb5 (Shk1 kinase-binding protein 5): skb5delta (deletion, cell growth assay) PMID:37787768
- sle1: sle1delta (deletion, cell growth assay) PMID:37787768
- slr1: slr1delta (deletion, cell growth assay) PMID:37787768
- sls1: sls1delta (deletion, cell growth assay) PMID:37787768
- snt1: snt1delta (deletion, cell growth assay) PMID:37787768
- spa2: spa2delta (deletion, cell growth assay) PMID:37787768
- spc19: spc19delta (deletion, cell growth assay) PMID:37787768
- spc2: spc2delta (deletion, cell growth assay) PMID:37787768
- spc34: spc34delta (deletion, cell growth assay) PMID:37787768
- spf1: spf1delta (deletion, cell growth assay) PMID:37787768
- spn3: spn3delta (deletion, cell growth assay) PMID:37787768
- spo5: spo5delta (deletion, cell growth assay) PMID:37787768
- spo9: spo9delta (deletion, cell growth assay) PMID:37787768
- SPOM_SPAC13C5.05C: SPAC13C5.05cdelta (deletion, cell growth assay) PMID:37787768
- SPOM_SPAC16A10.03C: SPAC16A10.03cdelta (deletion, cell growth assay) PMID:37787768
- SPOM_SPAC1805.16C: SPAC1805.16cdelta (deletion, cell growth assay) PMID:37787768
- SPOM_SPAC186.07C: SPAC186.07cdelta (deletion, cell growth assay) PMID:37787768
- SPOM_SPAC18B11.11: SPAC18B11.11delta (deletion, cell growth assay) PMID:37787768
- SPOM_SPAC1952.06C: SPAC1952.06cdelta (deletion, cell growth assay) PMID:37787768
- SPOM_SPAC1B3.08: SPAC1B3.08delta (deletion, cell growth assay) PMID:37787768
- SPOM_SPAC1F12.10C: SPAC1F12.10cdelta (deletion, cell growth assay) PMID:37787768
- SPOM_SPAC27E2.11C: SPAC27E2.11cdelta (deletion, cell growth assay) PMID:37787768
- SPOM_SPAC3H8.08C (transcription factor): SPAC3H8.08cdelta (deletion, cell growth assay) PMID:37787768
- SPOM_SPAC644.13C: yip4delta (deletion, cell growth assay) PMID:37787768
- SPOM_SPAC824.09C: age1delta (deletion, cell growth assay) PMID:37787768
- SPOM_SPAC8E11.05C: laa2delta (deletion, cell growth assay) PMID:37787768
- SPOM_SPAC9.02C: SPAC9.02cdelta (deletion, cell growth assay) PMID:37787768
- SPOM_SPAC9G1.07: SPAC9G1.07delta (deletion, cell growth assay) PMID:37787768
- SPOM_SPBC11C11.01: SPBC11C11.01delta (deletion, cell growth assay) PMID:37787768
- SPOM_SPBC12D12.05C: SPBC12D12.05cdelta (deletion, cell growth assay) PMID:37787768
- SPOM_SPBC1604.03C: SPBC1604.03cdelta (deletion, cell growth assay) PMID:37787768
- SPOM_SPBC1604.12: SPBC1604.12delta (deletion, cell growth assay) PMID:37787768
- SPOM_SPBC17A3.05C: SPBC17A3.05cdelta (deletion, cell growth assay) PMID:37787768
- SPOM_SPBC19C7.11: SPBC19C7.11delta (deletion, cell growth assay) PMID:37787768
- SPOM_SPBC25B2.10: cru1delta (deletion, cell growth assay) PMID:37787768
- SPOM_SPBC530.11C: SPBC530.11cdelta (deletion, cell growth assay) PMID:37787768
- SPOM_SPBC651.04: SPBC651.04delta (deletion, cell growth assay) PMID:37787768
- SPOM_SPCC1919.04: SPCC1919.04delta (deletion, cell growth assay) PMID:37787768
- SPOM_SPCC594.02C: SPCC594.02cdelta (deletion, cell growth assay) PMID:37787768
- SPOM_SPCC613.01 (transporter): SPCC613.01delta (deletion, cell growth assay) PMID:37787768
- spt6: spt6delta (deletion, cell growth assay) PMID:37787768
- sro7: sro7delta (deletion, cell growth assay) PMID:37787768
- ssr3: ssr3delta (deletion, cell growth assay) PMID:37787768
- sst2: sst2delta (deletion, cell growth assay) PMID:37787768
- sst4: sst4delta (deletion, cell growth assay) PMID:37787768
- sst6: sst6delta (deletion, cell growth assay) PMID:37787768
- sti1: sti1delta (deletion, cell growth assay) PMID:37787768
- sus1: sus1delta (deletion, cell growth assay) PMID:37787768
- svp26: svp26delta (deletion, cell growth assay) PMID:37787768
- swc2: swc2delta (deletion, cell growth assay) PMID:37787768
- swc5 (Swr1 complex subunit Swc5): swc5delta (deletion, cell growth assay) PMID:37787768
- swd22: swd22delta (deletion, cell growth assay) PMID:37787768
- tah18: tah18delta (deletion, cell growth assay) PMID:37787768
- tan1: tan1delta (deletion, cell growth assay) PMID:37787768
- tas3: tas3delta (deletion, cell growth assay) PMID:37787768
- tcb1: tcb1delta (deletion, cell growth assay) PMID:37787768
- tea1: tea1delta (deletion, cell growth assay) PMID:37787768
- tea2 (kinesin family plus-end directed microtubule motor Tea2): tea2delta (deletion, cell growth assay) PMID:37787768
- tea4: tea4delta (deletion, cell growth assay) PMID:37787768
- tho3: tho3delta (deletion, cell growth assay) PMID:37787768
- toe1: toe1delta (deletion, cell growth assay) PMID:37787768
- trk1: trk1delta (deletion, cell growth assay) PMID:37787768
- trm1: trm1delta (deletion, cell growth assay) PMID:37787768
- trm10: trm10delta (deletion, cell growth assay) PMID:37787768
- trm61: trm61delta (deletion, cell growth assay) PMID:37787768
- trx1: trx1delta (deletion, cell growth assay) PMID:37787768
- uba42: uba42delta (deletion, cell growth assay) PMID:37787768
- ubi1: ubi1delta (deletion, cell growth assay) PMID:37787768
- ubp15: ubp15delta (deletion, cell growth assay) PMID:37787768
- ubp4: ubp4delta (deletion, cell growth assay) PMID:37787768
- ubp8: ubp8delta (deletion, cell growth assay) PMID:37787768
- ugp1: ugp1delta (deletion, cell growth assay) PMID:37787768
- upf1: upf1delta (deletion, cell growth assay) PMID:37787768
- upf2 (nonsense-mediated decay protein Upf2): upf2delta (deletion, cell growth assay) PMID:37787768
- upf3: upf3delta (deletion, cell growth assay) PMID:37787768
- usp102 (U1 snRNP-associated protein Usp102): usp102delta (deletion, cell growth assay) PMID:37787768
- vac7 (protein vac7): vac7delta (deletion, cell growth assay) PMID:37787768
- vas2 (AP-1 complex subunit sigma): vas2delta (deletion, cell growth assay) PMID:37787768
- vps1: vps1delta (deletion, cell growth assay) PMID:37787768
- vps10: vps10delta (deletion, cell growth assay) PMID:37787768
- vps11: vps11delta (deletion, cell growth assay) PMID:37787768
- vps1301: vps1301delta (deletion, cell growth assay) PMID:37787768
- vps17: vps17delta (deletion, cell growth assay) PMID:37787768
- vps20: vps20delta (deletion, cell growth assay) PMID:37787768
- vps25: vps25delta (deletion, cell growth assay) PMID:37787768
- vps26: vps26delta (deletion, cell growth assay) PMID:37787768
- vps28: vps28delta (deletion, cell growth assay) PMID:37787768
- vps29: vps29delta (deletion, cell growth assay) PMID:37787768
- vps35: vps35delta (deletion, cell growth assay) PMID:37787768
- vps36: vps36delta (deletion, cell growth assay) PMID:37787768
- vps4: vps4delta (deletion, cell growth assay) PMID:37787768
- vps41: vps41delta (deletion, cell growth assay) PMID:37787768
- vps71: vps71delta (deletion, cell growth assay) PMID:37787768
- vps8: vps8delta (deletion, cell growth assay) PMID:37787768
- wdr7: wdr7delta (deletion, cell growth assay) PMID:37787768
- whi2: whi2delta (deletion, cell growth assay) PMID:37787768
- wis4: wis4delta (deletion, cell growth assay) PMID:37787768
- wsp1: wsp1delta (deletion, cell growth assay) PMID:37787768
- yam8: yam8delta (deletion, cell growth assay) PMID:37787768
- ypa1: ypa1delta (deletion, cell growth assay) PMID:37787768
- ypt7: ypt7delta (deletion, cell growth assay) PMID:37787768
- zrg17: zrg17delta (deletion, cell growth assay) PMID:37787768
- zym1: zym1delta (deletion, cell growth assay) PMID:37787768

Phenotype: sensitive to sodium chloride and sodium dodecyl sulfate
A phenotype observed in the vegetative growth phase of the life cycle in which cells show increased sensitivity to a combination of sodium chloride and sodium dodecyl sulfate. Cells stop growing (and may die) at concentrations of sodium chloride and sodium dodecyl sulfate that allow wild type cells to grow.
Identifier: FYPO:0009090
Synonyms: hypersensitive to sodium chloride and SDS; hypersensitive to sodium chloride and sodium dodecyl sulfate; sensitive to sodium chloride and SDS; sensitive to sodium chloride and SDS during vegetative growth; sensitive to sodium chloride and SDS in combination; sensitive to sodium chloride and sodium dodecyl sulfate during vegetative growth
Parent terms: is a increased sensitivity to chemical during vegetative growth
